Organism: Drosophila melanogaster
Source: FlyBase gene groups

Members (1):
- mmd (mind-meld)

Gene group: M12 non-peptidase homologs (M12-NPH)
Identifier: FBgg0001494
Parent terms: subgroup of Metallo-type non-peptidase homologs (M-NPH); subgroup of Peptidase family m12 (M12)
